GO0004716 receptor signaling protein tyrosine kinase activity
Mus musculus, miEAA, miRWalk GO mature

microRNAs (5):
mmu-miR-17-5p, mmu-miR-297a-5p, mmu-miR-30a-5p, mmu-miR-34b-5p, mmu-miR-7b-5p
